Organism: Homo sapiens
Source: miEAA, miRWalk GO mature

microRNAs (14):
- hsa-miR-375-3p
- hsa-let-7b-5p
- hsa-miR-26b-5p
- hsa-miR-124-3p
- hsa-miR-221-3p
- hsa-miR-335-5p
- hsa-miR-192-5p
- hsa-miR-93-3p
- hsa-miR-215-5p
- hsa-miR-877-5p
- hsa-miR-92b-3p
- hsa-miR-7-5p
- hsa-miR-92a-3p
- hsa-miR-15b-5p

microRNA set: GO0004694 eukaryotic translation initiation factor 2alpha kinase activity
